# NAD+-protein-glutamate ADP-ribosyltransferase activity

Organism: Drosophila melanogaster
Source: Gene Ontology annotations
Aspect: molecular function
Evidence codes: IBA biological aspect of ancestor; IEA electronic annotation; ISS sequence or structural similarity

Catalysis of the reaction: L-glutamyl-[protein] + NAD+ = 5-O-(ADP-D-ribosyl)-L-glutamyl-[protein] + nicotinamide.

Genes annotated directly (3):
- Parp1 (Poly-(ADP-ribose) polymerase 1): enables, ISS; IBA; IEA
- Parp16 (Poly(ADP-ribose) polymerase 16): enables, ISS; IEA
- Tnks (tankyrase): enables, IEA

Identifier: GO:0140807
Parent terms: is a NAD+-protein mono-ADP-ribosyltransferase activity
